# Tial1 (Tia1 cytotoxic granule-associated RNA binding protein-like 1)

Organism: Mus musculus
Source: TFLink, small- and large-scale evidence

Targets (1):
Thy1
